Relations of Homo sapiens NEK6 in MSigDB transcription factor motif sets, through Pathway Commons

NEK6 has its expression controlled by BACH1; CDC5L; CEBPB; FOXA1; HNF4A; HSF1; HSF2; JUN; MECOM; MYC; POU3F1; POU6F1; RUNX1; STAT5B.